Organism: Drosophila melanogaster
Source: singleCellBase
Tissue: Brain

Markers, PMID 31746739 (1):
VAChT

Markers, PMID 31746739 (1):
- Gad1 (Glutamic acid decarboxylase 1)

Markers, PMID 31746739 (1):
- VGlut (Vesicular glutamate transporter)

Markers, PMID 31746739 (1):
Vmat

Markers, PMID 31746739 (1):
twit

Markers, PMID 33149298 (4):
dimm, Fs, Wnt10, Wnt4

Markers, PMID 33149298 (4):
dimm, Fs, Wnt10, Wnt4

Markers, PMID 33149298 (5):
- bsh (brain-specific homeobox)
- dimm (dimmed)
- Fs (Follistatin)
- Wnt10 (Wnt oncogene analog 10)
- Wnt4 (Wnt oncogene analog 4)

Cell type: Neural cells, Brain
Subtypes: Cholinergic neurons cells; Gabaergic neurons; Glutamatergic neurons; Monoaminergic neurons; Peptidergic neurons; TEv; TEd; TEe
Papers: Single cell transcriptome atlas of the Drosophila larval brain | Neuronal diversity and convergence in a visual system developmental atlas
